Organism: Homo sapiens
Source: Enrichr library DisGeNET
Set type: genes associated with a disease
Resource: https://www.disgenet.org

Genes (384):
ITIH2 LILRB1 KAT2B CDKN1B IGFBP3 DNMT1 AKR1B1 ABCC1 PBRM1 MYCBPAP TMPRSS2 PRKCZ MIR29B2 S100A7 IRF5 HIF1A GPAA1 PAPPA ERBB4 GMNN TICAM2 DACH1 POTEF PAX6 AKT1
HOXD10 MYOF ERCC4 CDH11 MAPKAPK2 EPS8 TGFBR1 GNRH1 EBAG9 TRIM29 CARD16 SMC1A TSC2 CBX5 DDX53 TBC1D9 CCN1 ANKRD30A TMED7 FLT1 CNKSR1 BTG2 NLRP1 TYMS KLF6
SLIT2 LPAR1 MAP1LC3B HSD17B7 MIR22 BAG1 GPI SMR3B RECK FAT1 TNFRSF11B ILRUN TBL1Y MIR29B1 SERPINB6 FLNA CXCL12 TAF5L CXCL8 DDX20 MIR155 MAP3K2 SIPA1 GATA3 TFRC
KDM6B FASN S100A4 AVP C20orf181 LPA REL IGF2R FOXO3 CCL27 DAP XK AKR1A1 EGLN1 BSG ARF1 VDR BCL6 PLG PLA2G2A CD274 FAAH LOC107987479 TGFBR2 MMP14
CD44 ATM YBX1 FOXP3 TMED7-TICAM2 BRMS1 JUN ROS1 GPNMB BCYRN1 HGF GRB2 KRT19 ETV6 KLF17 NXT1 CRP CA9 RASSF1 VIM XRCC1 MARK2 TRPV6 ARF6 BCAR3
PYCR1 BRCA2 SLC22A3 HPSE MIR340 RUNX2 FGFBP1 MUC1 THRSP SMN1 VMP1 AGTR1 CLDN3 EGFR CYP1A1 MIR661 COMT ENDOG FUT3 CASP10 FAS ERBB2 MIR29A CD9 EPHA1
TBL1X ARHGAP18 NOP14 LNPEP TNF ANTXR1 CIB1 GREB1 FN1 STK11 ARHGAP10 SFRP1 AGTR2 ADAMTS13 MRPL28 SNAI1 PIK3CG EPHA2 FABP7 HDAC6 EZH2 DNM1L KDR MIR200C P2RX5
PELP1 GNRHR IGF1 MAP2K3 MTUS1 PTGS2 HACD1 NME1 EZR LDHB WWOX EPHB6 FOXC1 SERPINE1 CCN2 TSC1 MAGEA3 NCOR1 CST6 ESR2 EPO NOX4 ETS1 EGF PALLD
FSTL3 MMP2 ALDH1A1 TWIST1 ERCC2 SH3BP4 SUB1 LMNA GNAS PLK1 ECRG4 IGF2 AR RARB ACTB GGH HBP1 SOX2 GSTP1 BCL2 PLEKHG6 PYGM HSPA8 CCNA2 CCL2
LOX TOMM34 ARID1A ERP29 ERG PTK2 PRMT7 PPM1D INTS2 DDX3X CDKN1A PIK3CD TRIM62 NR5A2 SLC12A9 PALD1 PPP3CA FGFR1 NCSTN HAS2 FGF3 TOP2A ABI1 ESR1 PTEN
DCTN6 IFI27 THBS2 CDH5 S100A14 ZFP36 CD68 BRCA1 NFKB1 LIG4 SIM2 CYP1B1 IRF1 SPDEF CHST11 HS3ST2 APP SMUG1 ITK MAP3K11 TGFA NEDD9 FOXQ1 PIK3CA PKD1
MEST EYA3 PIK3CB BLTP2 WNT5A PLD2 CSF1 CDK1 HRG E2F5 CDKN2B MB ACE CCND1 CTCF F11R SLC2A1 FBXW7 FSHR RAC1 F2R PARD3 CEMIP STAT3 MMP1
AKT2 CD1A IGF1R MDM4 NOS3 EPCAM TNFSF10 MMP9 TP53 KITLG HPSE2 CTSD QSOX1 MDM2 FGFR2 BRD4 PLA2G10 PTP4A3 IL6 F3 CXCR4 CTAA1 PARP1 ANXA6 PGR
ABCB1 MYC CD24 CHAF1A F2RL2 MT-CO2 ANXA2 TNFRSF11A GSTT1 ARID3B TFPI2 TLR4 MAPK14 FHIT PTPN14 KEAP1 OSM COP1 FZD1 THBS1 BID CYP2D6 PRKD3 SPARC TIMP2
VEGFA PSMD9 AXL TRPM7 CERS2 COL18A1 TNC PLAU ZNRD2 PTPRJ MTOR MET CDH1 ERBB3 SLCO1B1 BECN1 TGFB1 CAP1 HDAC1 SORBS1 SNCG GSN PRKD1 PALB2 SETD2
FANCD2 GRB7 ASAP1 HPGDS MSH3 SMN2 FGFR4 KHDRBS3 PXN

Set: Invasive carcinoma of breast
